# AP-3 adaptor complex binding

Organism: Homo sapiens
Source: Gene Ontology annotations
Aspect: molecular function
Evidence codes: IDA direct assay; IEA electronic annotation; IPI physical interaction; ISO sequence orthology

Binding to an AP-3 adaptor complex. The AP-3 adaptor complex is a heterotetrameric AP-type membrane coat adaptor complex that consists of beta3, delta, mu3 and sigma3 subunits and is found associated with endosomal membranes. In at least humans, the AP-3 complex can be heterogeneric due to the existence of multiple subunit isoforms encoded by different genes (beta3A and beta3B, mu3A and mu3B, and sigma3A and sigma3B).

Genes annotated directly (4):
- RAB38 (RAB38, member RAS oncogene family): enables, IPI with AP3M1 (occurs in membrane) PMID:22511774
- VPS33B (VPS33B late endosome and lysosome associated): enables, ISO PMID:19010779
- RAB32 (RAB32, member RAS oncogene family): enables, IPI with AP3M1 (occurs in membrane) PMID:22511774
- PI4K2A (phosphatidylinositol 4-kinase type 2 alpha): enables, IDA PMID:21998198; IEA

Genes annotated directly: enables, IEA (18):
AANAT, ANXA2, AP3B1, AP3B2, AP3D1, AP3M1, AP3M2, AP3S1, AP3S2, BLOC1S3, BLOC1S4, BLOC1S5, BLOC1S6, HPS6, HSP90AA1, HSP90B1, SLC30A3, SYTL4

Identifier: GO:0035651
Parent terms: is a protein-containing complex binding
